positive regulation of mesodermal cell differentiation (GO:1905772)
Homo sapiens, miEAA, GO Annotations mature

microRNAs (2):
- hsa-miR-150-5p
- hsa-miR-200c-3p
